# beta-tubulin binding

Organism: Candida albicans SC5314
Source: Gene Ontology annotations
Aspect: molecular function
Evidence codes: IBA biological aspect of ancestor; IEA electronic annotation

Binding to the microtubule constituent protein beta-tubulin.

Genes annotated directly (1):
- CAALFM_C301070CA (uncharacterized protein): enables, IEA; IBA

Identifier: GO:0048487
Synonyms: beta tubulin binding
Parent terms: is a tubulin binding
